Factor: BAP1 (BRCA1 associated deubiquitinase 1)
Species: Homo sapiens
Database: ChIP-Atlas target genes
Method: ChIP-seq peaks within 1 kb of the transcription start site, averaged over public experiments; at most 1,000 genes are listed

Genes ranked by mean peak score (1000):
ZNF653, CHMP7, DHX8, ZMPSTE24, TTI1, RPRD1B, RALGAPB, DCP1A, RLF, PPIP5K2, GIN1, NUBP1, YIPF2, TIMM29, GMEB2, NKAP, RBBP5, ABCB10, NUF2, SART1, SLC39A13, RPS7, KMT2A, UCKL1, MED23,
INTS1, ZBTB45, SF3B6, FAM228B, PATL1, SF3A2, PLEKHJ1, SSBP1, CCAR2, TMEM222, YTHDF1, ALG10B, EIF2D, SF3A3, NME1-NME2, NME1, ZER1, ISY1-RAB43, ISY1, PLEKHM3, PGK1, ATG2A, SCNM1, LYSMD1, CCT5,
ATPSCKMT, ALG10, UTP3, MRPL45, SNAP47, JMJD4, NFX1, NOXA1, RWDD1, EIF1AD, BANF1, KCTD5, C6orf89, VPS52, RPS18, ERLEC1, ASB3, TEDC1, SLC33A1, USP30, RPS14, MTRNR2L8, TUT1, SPHK2, RPL18,
AURKAIP1, TRUB2, COQ4, CACYBP, TSSC4, GALK2, COPS2, PRCC, KLHL20, INTS12, GSTCD, AQR, USPL1, HMGB1, CAP1, SRSF11, LRRC40, NDUFS3, KBTBD4, RPS20, RPL37, PEX3, ADAT2, MRPS31, EAPP,
BRF2, ZNF684, STX16, MPDU1, LOC100996842, RPL29, GABPA, ATP5PF, FEM1A, NUP107, TIMM21, FBXO15, P4HB, RBM28, MTRNR2L2, NOC4L, DDX51, ARID4A, SSNA1, ANAPC2, SLC24A1, INTS14, MTMR9, FDXR, C2orf42,
AHCTF1, ATG5, NR1H2, STRIP1, IFRD2, ANKRD40, MLEC, EIF3F, MRPL21, IGHMBP2, SEC22B, C18orf21, PSMF1, NUDCD1, PUM3, TRIP4, DMAP1, TPRKB, GTF3C3, SMG7, MRPL1, SEC13, DHX40, TBL3, TSNAXIP1,
RANBP10, RUVBL1, NUP214, SLC35E1, LSG1, NDUFS7, ZNF668, ZNF646, TCF4, PPIE, IPO4, TFB2M, CNST, PPP2R1A, SELENOH, MRPL44, TOR1AIP1, REXO4, COX16, GTF2H3, EIF2B1, ZNF484, H1-10, SNX12, MRPS18C,
HELQ, TRMT2A, RANBP1, CRTC2, TOP3B, EXO5, KLHDC2, MAF1, SNRPD3, GUCD1, TMEM242, RMND1, DCPH1, SH2B1, CWC25, MRPL40, HIRA, SDR39U1, NMNAT1, LZIC, POLR2J3, TVP23B, TMCO1, C1orf74, CDK12,
SMPD3, SUGP1, MAU2, ZC3H3, ZNF408, ARHGAP1, EIF3K, PDCD6, TUFM, LTN1, HNRNPUL1, EFTUD2, DNAAF19, STX18, FRA10AC1, C1orf159, IBA57, TRAK2, STRADB, BMAL1, TBX6, SMG5, MRPS14, NELFB, SKIC2,
NELFE, USP19, ECSIT, FOXJ3, ST3GAL2, LARS2, CGGBP1, GOLGA3, USP16, UBE2I, KIF22, RPL27, TRIT1, TRMT61B, AP2S1, SNX29, ZBTB40, CIPC, WDR83OS, WDR83, HIKESHI, INTS9, HMBOX1, MAP4K1, WBP2,
MRPS28, MRPS10, SNRPE, VIRMA, AP1G1, ZNF576, IRGQ, PPP2R3B, NDUFB3, SLX9, HYCC2, DPY19L4, SYF2, C3orf38, PIN1, MPND, EIF3D, MRPL24, PPIL4, PEMT, TCEA2, VPS4B, TEFM, ERLIN2, BCAS3,
DENR, GTF2H2C_2, TSC1, GFI1B, BANP, SLX1B, SLX1A, COPS8, BOLA2B, BOLA2, HSPE1-MOB4, HSPE1, HSPD1, THEM4, MTIF2, HUS1, ELOC, INTS4, CCNT1, GTF2H2C, PSMB7, DPP9, ZCCHC4, YIPF3, POLR1C,
SRPRA, PSMG3, XAB2, RRP15, TMEM69, AP3S2, TATDN3, NSL1, METTL9, RAD54L2, INTS5, CCDC77, MRPS23, CHMP4B, ATG16L1, MRPL55, SDE2, COG2, ZNF721, PPIH, PIGG, MAGOH, WDPCP, MDH1, PPP4R3B,
ERCC5, MRPL3, VCPIP1, C8orf44-SGK3, DERL1, SOX6, C11orf58, VMA12, POLDIP2, DUS1L, PHB2, PANK4, B4GALT7, GTF2H2, COMMD2, CCDC59, ZC3HC1, C12orf43, YJU2, TMEM208, FBXL9P, NUP133, ZNF350, TTC4, SRFBP1,
GFUS, SSU72, MTOR, ZNF76, SNRPC, TOMM6, SBDS, MRPS15, MICOS13, HSD11B1L, TTC13, DYRK1B, NOLC1, NSA2, GFM2, PCID2, CUL4A, POMZP3, WDR36, PPT1, SCAND1, LAMTOR5, RPS3A, C8orf33, TSN,
BOLA2-SMG1P6, ZNF444, TACO1, DRG2, MKRN2, UCHL5, RO60, TYW1, OPA1, MAPKAPK5, WDR70, ADPRHL1, ACSF3, DCAF10, COPS7B, TRIAP1, LUC7L2, FMC1-LUC7L2, FMC1, GET4, CDK5RAP1, PRKAB2, PCBP2, CHD1L, SDHD,
CCDC28A, NOP14, GRK4, RPS26, DDX1, CHMP1B, NFYC, ATP13A1, METTL25B, ISG20L2, UQCC4, STK17A, MMUT, CENPQ, COPS4, PDSS2, BOD1, TMEM41A, ZNF524, FIZ1, EMC4, SLC39A3, RTF2, RAB29, CCDC86,
MTX1, TTC14, BRWD1, DOLPP1, RHOT2, ADPRS, WDR24, EPRS1, MTR, IREB2, RTTN, MIA3, TBP, PSMB1, RPS6KB2, TYW1B, INO80D, SERP1, EIF2A, PIBF1, DIS3, SCRN3, CIRSR, DYNLT2, ERMARD,
IPPK, MITD1, YIPF4, TBC1D17, AKT1S1, KLF6, TIGD1, EIF4E2, EIF3G, JRK, MED18, KRR1, DNAJC14, PUF60, GSPT1, UBL7, POLR3D, DPH7, SARS2, MRPS12, NIP7, COG8, RGPD2, RGPD1, SLC25A53,
TIPRL, RNF38, RTEL1, SF3B5, CDK11A, PSMD3, GFM1, TNFAIP1, IFT20, ERI1, PRPF6, TBPL1, TRAPPC4, RPS25, RER1, MORN1, MYCL, PPP5D1P, GPR137, CALM3, UBALD2, MAN2C1, PNKD, AAMP, RFX1,
SASS6, MRPL16, SKA2, PRR11, TAF13, CALCOCO1, NDUFB7, MRPL4, TOMM40, DUSP12, PAFAH2, MAZ, NUP54, BOD1L1, DGAT1, ZNF143, CFAP410, WDR11, PHF5A, ACO2, ABHD16A, CNOT1, CALR3, C19orf44, MRPL20,
SUPT7L, SLC4A1AP, UBXN6, SETDB1, SCYL3, MRPL2, KLC4, PURB, TUBGCP6, SFSWAP, AAR2, SUGT1, ALKBH3, SMG8, ING4, SCRIB, HDAC4, RNF166, CTU2, SCAF1, RBSN, PIH1D2, NKAPD1, CACTIN, KIZ,
MMACHC, CCDC163, FBXO22, PABPC4, ZFPL1, CDCA5, RALBP1, HEMK1, TOR1A, TIGD6, HMGXB3, MBTPS2, EPN1, RIC8A, BET1L, SYNGR4, NRDE2, KBTBD6, YTHDC1, ITGB3BP, EFCAB7, DMTF1, DUS2, DDX28, DICER1,
COA6, AP3M2, PCNP, LSM5, SDHAF2, CPSF7, USE1, HARBI1, ATG13, ZNF846, POLR3B, MPHOSPH10, MCEE, CLNS1A, CCDC146, SRP9, CCDC30, PGP, FAF1, RTN4IP1, QRSL1, SDHAF3, ENDOV, GOLGA5, SNRNP200,
WDR18, UQCC6, DNAJC11, CPPED1, MED20, BYSL, MCM7, AP4M1, CLK3, CMTR1, RFXANK, CAPN10, BORCS8, FBXW7, TMEM167B, GPBP1L1, MED15, ANAPC5, NUB1, ENPP4, CLIC5, MAP3K7, YKT6, HEXD, UBQLN4,
TFPT, PRPF31, LAMTOR2, TOMM22, ARHGEF7, NOP16, HIGD2A, MDM4, INO80B, GOLGA1, ATP9B, LAS1L, BTRC, WASF1, CDC40, PEF1, THOC5, ZFAND2A, NCBP2AS2, NCBP2, DHPS, TIMM9, KIAA0586, XPNPEP3, ST13,
GLI4, UBAP2, RPS11, CYREN, NOL6, GTF3C2, RCE1, KIF15, KIAA1143, SPATC1L, TFAP4, PNISR, UROD, OGFOD2, HECTD3, ZGPAT, ARFRP1, THBS3, METTL13, ADRM1, ZNF185, RRP1, CNOT6, TRDMT1, PRKAB1,
TMEM59, SURF6, ZNF497, GGA1, PLD3, C19orf47, SNAPC3, STK25, EXOSC4, TSLIG2, UBR4, SH3BP5L, ZFP62, ADPGK, LAMP1, ZC3H10, SLC35B1, NME7, BLZF1, SZRD1, OTUD7B, ATG101, CCNT2, METTL3, DDX19A,
PPAN-P2RY11, PPAN, SLC35F5, SECISBP2, PPIL3, NIF3L1, SNRPB2, MRPL58, PRPF18, HTRA2, TYK2, OXNAD1, DPH3, PPP1R12C, HNRNPA1L2, SLC25A44, GRPEL2, SEL1L, ERCC6L2, RBM15B, CTR9, DCAKD, TSNAX, OAZ3, MRPL9,
SLC4A2, CDK5, HSPBP1, FRG1, RANBP6, PHF12, CLPB, ASPSCR1, COQ7, SLC25A32, DCAF13, CCNC, NOL12, PSMD1, LYNX1-SLURP2, LYNX1, HARS2, HARS1, RANBP2, WHR1, DXO, SEPTIN9, SAR1B, PSD, NMT1,
PPP4R3A, UQCC1, SRP54, POLR2M, MFSD2A, AGA, UBE4A, ASB6, TRIP13, BRD9, STAU1, NOL8, CENPP, PHF7, BAP1, RPIA, RPS12, HEXIM1, MKRN1, WDR46, THBS4, PFDN6, MTX3, ZNF331, ZNF791,
ZNF490, DDX23, CIC, PRRG2, NOSIP, RMDN3, POLR3F, DZANK1, CREBL2, KAT5, GEMIN7, ZMAT5, UQCR10, FCSK, BCAS2, PHLPP1, PRR3, GNL1, WDR48, SCN11A, GHITM, MTMR4, TBC1D19, SLC71A2, COX7A2,
TMEM230, RAD21, CTDP1, TMEM101, JOSD2, BNIP3L, UNC50, COA5, RAB18, GAR1, MZF1, CCDC174, ARHGEF1, CRBN, ZNF596, PES1, VMAC, RBM25, NDUFA11, SAMD4B, TMEM18, STOML1, SLC44A1, HACL1, ARK2N,
BTD, TCP1, MRPL18, CDIPT, NPRL2, CYB561D2, GBA1, COPS7A, CSTPP1, VPS37A, CNOT7, BRIX1, PCNX3, UBE3C, TMEM68, TGS1, NSFL1C, DSTYK, COX19, CPSF1, NOL11, CLASP1, RFC2, PKN2, GUK1,
CDK11B, ING3, XPC, LSM3, SPTY2D1, BABAM1, VPS28, DPP8, STYXL1, STOML2, NDUFA10, ZNF212, POLR2K, PPP1R15B, NUDT5, CDC123, TBC1D22A, BRMS1, ZNF341, SMARCD2, IDH3B, ICE1, NDUFS2, GTF2H4, FAM222A,
SEC11A, QTRT2, CCDC191, MDN1, USP42, SNRPD1, RNH1, TARBP2, RPS16, U2SURP, FBXO8, CEP44, BMP8B, PPME1, C2CD3, RANGAP1, RNF220, ATG14, CDC37L1, MYL5, ATP5ME, ZNF335, PROSER3, BMS1, SYT5,
ZNF623, VPS26C, NUDCD3, COMMD1, CCT4, CNPY2, GTPBP10, FEM1B, PGBD4, EMC7, ZNF605, TRMU, PRSS27, RAB5A, EFHB, ZNF165, SLC39A9, GTF3C5, ERH, VTA1, NMBR, ZBTB6, PDAP1, BUD31, ROMO1,
NFS1, MBTPS1, MRPL53, PRKCSH, ODAD3, UBE2J2, TNPO3, ZNF251, SYPL1, FIS1, COG3, TBC1D13, SVBP, ERMAP, UTP25, WDR25, WARS1, ADI1, TSPAN10, NPLOC4, S100A13, CHTOP, TMTC3, CEP290, SIRT6,
ANKRD24, PAK1IP1, C6orf52, SEC11C, RNASEH1, CLPTM1, TMEM71, PHF20L1, NFAT5, BAG6, SF3B4, DCTN6, GLRX5, NVL, SPTLC1, LRRC8A, KYAT1, FBXW2, ZDHHC4, TUT7, ZC3H6, ASXL1, PARS2, MTF2, SNRPF,
MVB12A, SDCBP2, NCOA5, TPGS1, TPR, ODR4, MRPL33, CBLL1, CCZ1B, PPIL1, KNTC1, ZNF3, VIPAS39, AHSA1, HSPB6, RAD51AP1, FERRY3, TLN1, CREB3, CXXC1, PDE12, NDE1, MARF1, NR1H3, ACP2
